# LUBAC complex

Organism: Homo sapiens
Source: Enrichr library Jensen COMPARTMENTS
Set type: proteins located in a subcellular compartment
Resource: http://compartments.jensenlab.org/

Genes (59):
CARD11 RING1 ERC1 YIF1A TNFAIP3 SHARPIN USP15 UBE2L3 MAVS BIRC2 RNF31 RPS27A CD40 TNFRSF13B UBB IKBKG IREB2 RIPK3 RIPK1 TNFRSF1A TNIP1 RBCK1 FOXP3 PRKN UBE2N
TAB1 ARIH1 DLX2 TRIM25 TRAF1 GZMM UBA52 MAP4K4 TNF RNF125 RIPK2 UBD SHANK2 NPLOC4 IRF3 NGLY1 BCL10 RNF135 OTULIN NOD2 SPATA2 TAB2 RIGI SCAF11 CYLD
IL7R MYT1L DHX58 MALT1 BIRC3 UBC IFIH1 PHF20 IKBKB
